Organism: Canis lupus familiaris
Source: Gene Ontology annotations
Aspect: biological process
Evidence codes: IBA biological aspect of ancestor; IEA electronic annotation; ISS sequence or structural similarity

Genes annotated directly (5):
- A0A8I3SB09: involved in, IBA; IEA
- MEIOC (meiosis specific with coiled-coil domain): involved in, IEA
- NPPC (natriuretic peptide C): involved in, IEA
- NPR2 (natriuretic peptide receptor 2): involved in, IEA
- ZP3 (zona pellucida glycoprotein 3): involved in, IEA; ISS

Further genes annotated to more specific terms (18):
- TDRD6 (tudor domain containing 6)
- LSM14B (LSM family member 14B)
- EDNRA (endothelin receptor type A)
- TDRD1 (tudor domain containing 1)
- ZAR1L (zygote arrest 1 like)
- PLD6 (phospholipase D family member 6)
- EDN1 (endothelin 1)
- MOS (MOS proto-oncogene, serine/threonine kinase)
- PABPC1L (poly(A) binding protein cytoplasmic 1 like)
- RAB24 (RAB24, member RAS oncogene family)
- WDR77 (WD repeat domain 77)
- TDRKH (tudor and KH domain containing)
- DCAF13 (DDB1 and CUL4 associated factor 13)
- TDRD5 (tudor domain containing 5)
- TDRD7 (tudor domain containing 7)
- WASHC5 (WASH complex subunit 5)
- ZAR1 (zygote arrest 1)
- KMT2D (lysine methyltransferase 2D)

GO term: oocyte development
The process whose specific outcome is the progression of an oocyte over time, from initial commitment of the cell to its specific fate, to the fully functional differentiated cell.
Identifier: GO:0048599
Parent terms: is a germ cell development; part of oocyte differentiation
Child terms with annotated genes: oocyte growth (2); oocyte maturation (11); oocyte construction (7)
